PMC11328671-jitc-12-4-s003.pdf-275-MYT1L_MYT1L
Homo sapiens, Harmonizome dataset Rummagene Transcription Factor Associations 2026

Study: PMC11328671
Set type: transcription factor
Association: gene-transcription factor associations from automated text-mining of biomedical literature
Measurement: association by text-mining

Genes (49):
NACA NAA15 NAGA NAA38 NAALADL1 NAB2 HEMK2 NAGPA NADK2 NAALADL2 NABP2 NAA30 NACA2 NACC1 N4BP1 NAA25 NAF1 NAB1 EEF1AKMT1 MZF1 N4BP2L1 MZB1 MZT2B NADSYN1 NAA10
MZT2A NABP1 NAGS NADK NAA40 NAALAD2 NAIF1 NAA11 N4BP3 NAA60 NAA35 NAGK NACAD NAA50 MZT1 NACC2 NAA20 NAAA NAGLU N4BP2L2 N4BP2 NAA16 NAE1 MYZAP
